Organism: Homo sapiens
Source: Harmonizome dataset GO Molecular Function Annotations
Set type: molecular function
Association: gene-molecular function associations from curated gene annotations
Measurement: association by literature curation

Genes (11):
- EIF2B1 (eukaryotic translation initiation factor 2B subunit alpha)
- EIF2B2 (eukaryotic translation initiation factor 2B subunit beta)
- EIF2B4 (eukaryotic translation initiation factor 2B subunit delta)
- GNPDA1 (glucosamine-6-phosphate deaminase 1)
- GNPDA2 (glucosamine-6-phosphate deaminase 2)
- GPI (glucose-6-phosphate isomerase)
- HYI (hydroxypyruvate isomerase (putative))
- MPI (mannose phosphate isomerase)
- MRI1 (methylthioribose-1-phosphate isomerase 1)
- RPIA (ribose 5-phosphate isomerase A)
- TPI1 (triosephosphate isomerase 1)

Gene set: intramolecular oxidoreductase activity, interconverting aldoses and ketoses
Catalysis of an oxidation-reduction (redox) reaction in which the hydrogen donor and acceptor, which is an aldose or a ketose, are the same molecule, and no oxidized product appears. (Gene Ontology, GO_0016861)
Link: http://amigo.geneontology.org/amigo/term/GO:0016861
